Organism: Homo sapiens
Source: ChEA3, ARCHS4 co-expression library
Content: the 300 genes whose expression follows the factor's most closely across public RNA-seq samples

Co-expressed genes (300):
TSPY15P, BTF3P11, NR2E3, PTGFR, MS4A18, TMEM26, ZFYVE26, DUX4L17, FRMPD2, DUX4L26, FAM151B, SUSD5, BTF3L4, REXO1L8P, ZDHHC20P4, SNX29P1, USP17L20, SLC16A1P1, GSDMA, CACNA1F, TMEM182, SHISA8, VN1R17P, OR8A3P, CACNA1G,
OR5B3, USP17L22, RAF1P1, HNRNPLP1, ESR2, TCEANC, OR11G2, SLC22A20P, GTF2IP7, USP17L11, RHBG, USP17L21, ADAMTS16, CCDC27, SLFN12L, USP17L12, CCDC169, PCDHA4, USP17L16P, SSU72L2, ROCK1P1, FAM90A15, TTC6, DUX4L7, PLA2G2C,
USP17L19, PKNOX1, SPATA31E3P, SPIRE2, ICOSLG, STRBP, COX6B2, TMEM105, TMEM17, NAT16, USP17L15, SLC4A5, USP17L6P, CYP4Z2P, KRABD5P1, NBPF1, REXO1L1P, ELOA3BP, RPL7P41, IGHVII-30-1, PAICSP2, ASTN2, USP17L13, OR2A14, HEMK1,
PCSK5, ASB3, ASB9P1, SLC38A6, ADAMTS7P4, CCNB3P1, RARRES2P9, REXO1L10P, THOC5, ERVW-1, CTNND1, OR7E94P, COX6B1P7, CATIP, CPT2, PACRGL, NPIPB15, OPA3, MRPS33P4, ACTR3BP3, ZNF890P, OR10V2P, ENPP7P9, TOGARAM2, SETP1,
PIGL, BTG3P1, OR2V2, DUX4L19, DAND5, KNOP1P3, OR13C5, PDE11A, RTP2, ZSWIM5P3, SCN2B, ASS1P4, SLC7A13, OR6J1, H2ACP1, ADAMTS17, FRK, ZBTB41, ZNF623, IGHV3-50, OR4A41P, OR2Y1, PHKG1P4, CLUHP8, ZNF772,
FAM90A24, OR52R1, MUC5B, USP17L17, IGHVIII-38-1, DSG3, ELOA3DP, OR11A1, NAV3, COPS5P1, HNRNPA1P40, RDH13, DUX4L20, DUX4L22, DUX4L23, DUX4L24, TSLIG3C, SRD5A1, DUX4L16, DUX4L18, FAM27D1, PCGF1, SNX18P24, FAM90A20, ZNF716,
OR5H14, ESCO1, USP17L14P, LANCL3, WNK4, OR2W5, UBE2Q2P2, GLIPR1L2, SPATA6L, ABCA10, SIM2, OR2T10, NOS2P3, ERVFRD-3, FLI1, BUB3P1, DHFR2, DUX4L21, HNRNPA1P72, MRGPRX3, DUX4L45, FAM197Y3, SLC35E2A, KCNMB1, OLA1P3,
SDR42E1, TRIM56, PABPC1P11, ANKLE1, KRTAP10-4, OR4C14P, MUTYH, TBC1D8B, OR52E3P, RAET1E, WDPCP, HTN1, OR6C4, FAM90A16, RPL5P2, OR4K17, CHFR, MYLK3, AP4S1, SLC6A10P, KPNA5, HMGN2P25, KRT18P44, SFT2D2, ZNF264,
KMT5C, GSTM2P1, DAPK2, PCDHB1, CCT6B, LYPLA1P2, RBM22P7, BORCS8, TSSC2, MUC12, CCDC125, SLC9A4, ZNF674, SPC25, ABCA17P, DUX4L9, HLFP1, IGKV2D-19, TEX9, FAM120C, FAM90A23, TMSB4XP2, SPDYE15, ARSG, UQCRHP4,
OR5T2, CLN3, FGF13, METTL21A, ALPK1, MIPOL1, DUX4L10, DUX4L15, PPARGC1B, HELB, DUX4L11, DUX4L14, USP17L9P, KIR3DL3, RASA4CP, EFCC1, IGHV3-76, TMCC1P1, EYS, FBXO15, RFC3P1, SPDYE10, FCRL5, WTIP, DEFT1P,
ABCD1P2, RGL3, PDCD6IPP2, YRDCP3, CTSLP6, OR11H1, MYO3B, SEC14L4, KLRD1, OTUD4P1, ZKSCAN3, LDHBP1, ADAMTS4, CLN5, IGKV3OR2-5, KATNAL2, TLR12P, POM121L6P, TCF23, MTND3P3, KLHL33, SULT1B1, MTND4P30, RPS3AP23, TMEM212,
OR2A4, TMSB10P1, IHO1, NDUFS5P2, PCCB, FRMPD2B, CES3, KRTAP4-6, SMC4P1, OR5AC4P, ZBTB8B, IDO2, PRDM7, TRIM64DP, KIAA1328, MANSC1, GANC, RP1L1, INO80C, TMSB4XP1, GYG2P1, NBPF2P, OR6L1P, CDKL5, FCF1

Transcription factor: DUX4 (double homeobox 4)
